# rnf19a

Organism: Danio rerio
Source: FishEnrichr library GO Biological Process 2018
Set type: genes annotated to a Gene Ontology biological process

Genes (52):
lonrf1, huwe1, hecw2b, rnf181, asb5b, stub1, ube4a, peli1a, klhl22, rnf7, rnf41, rnf25, vhll, ube3a, klhl30, klhl29, klhl21, si:ch211-202a12, fbxl14b, rnf185, dtl, trim71, nedd4a, ube3c, arih1,
klhl35, ube4b, marchf8, ube3b, pja2, rnf126, peli1b, uba52, wwp2, rnf217, mib1, mib2, ube2al, asb5a, klhl23, rnf5, cbll1, pdzrn3b, klhl6, aktip, arih2, fbxl14a, pex12, fbxo9, wwp1,
ube2d1b, ppil2
